# Unchar-23 iModulon

Organism: Bradyrhizobium diazoefficiens USDA 110
Source: iModulonDB, dataset modulome
Method: independent component analysis of an RNA expression compendium
Expression variance explained: 0.29%

Member genes:
- bll6799
- blr1732
- blr2474
- bll6615
- blr1345
- bsr4694
- blr2475
- bll1028
- bsr3154
- blr2095

Regulator: Unchar
Function: Unknown
Category: Uncharacterized
